GOBP_VACUOLAR_ACIDIFICATION
Homo sapiens, MSigDB 2026.2.Hs, GO biological process

vacuolar acidification

Exact source: GO:0007035

Members (37):
TCIRG1, ATP6V0A2, ATP6V0B, ATP6AP1, ATP6V0A4, SNAPIN, CLN6, LAMP2, LAMP1, CLN3, CREG1, ATP6V1F, ATP6V0A1, VMA22, ATP6V0C, ATP6V0D2, ATP6V0D1, ATP6AP2, GRN, ROGDI, RNASEK, ATP6V1B1, DMXL1, ATP6V1D, ATP6V1H,
ATP6V0E1, DMXL2, TMEM9, VMA12, WDR7, SLC11A1, ATP6V1B2, VMA21, CLN5, ATP6V0E2, ATP6V1A, PPT1
